Organism: Mus musculus
Source: miEAA, NPInter mature

microRNAs (7):
mmu-miR-182-5p, mmu-miR-196a-5p, mmu-miR-196b-5p, mmu-miR-329-3p, mmu-miR-362-5p, mmu-miR-377-3p, mmu-miR-98-5p

microRNA set: NONMMUG001114
